STRN3
Homo sapiens, Enrichr library BioPlex 2017

Set type: proteins that physically interact with the named protein or belong to its complex
Resource: http://bioplex.hms.harvard.edu/

Genes (17):
- ACOX2 (acyl-CoA oxidase 2)
- B4GALT4 (beta-1,4-galactosyltransferase 4)
- EXOC1 (exocyst complex component 1)
- NHSL2 (NHS like 2)
- NR1H3 (nuclear receptor subfamily 1 group H member 3)
- PDCD10 (programmed cell death 10)
- PPP2CB (protein phosphatase 2 catalytic subunit beta)
- PRDM14 (PR/SET domain 14)
- SNAI3 (snail family transcriptional repressor 3)
- SPINK2 (serine peptidase inhibitor Kazal type 2)
- STK25 (serine/threonine kinase 25)
- TNFRSF1A (TNF receptor superfamily member 1A)
- TPTE2 (transmembrane phosphoinositide 3-phosphatase and tensin homolog 2)
- TRAF3IP3 (TRAF3 interacting protein 3)
- YPEL1 (yippee like 1)
- ZNF331 (zinc finger protein 331)
- ZNF550 (zinc finger protein 550)
